morphogenesis of a branching structure
Homo sapiens, Harmonizome dataset GO Biological Process Annotations 2015

The process in which the anatomical structures of branches are generated and organized. A branch is a division or offshoot from a main stem. Examples in animals would include blood vessels, nerves, lymphatics and other endothelial or epithelial tubes. (Gene Ontology, GO_0001763)

Link: http://amigo.geneontology.org/amigo/term/GO:0001763
Set type: biological process

Genes (169):
TGFBR2, PHB2, SLC12A2, GPC3, HHEX, NRAS, RBM15, FEM1B, TCF21, SFRP1, MET, HHIP, BMP7, MMP14, KRAS, DCHS1, CCL11, PDGFB, AGT, PKD2, LRP5, HOXA13, ERMN, HRAS, LEF1,
SLIT2, SRF, LAMA1, VDR, ADM, COL4A1, PLXND1, DAG1, RSPO2, GCM1, PAK1, PPP1CA, GDF7, SOX2, MYCN, CXCL12, CITED1, ADAMTS16, SOX8, PROX1, CXCR4, STK4, WNT6, DLG5, NRARP,
PBX1, IL6, HOXA5, ACVR1, PAX2, FGFR1, GREM1, SIX1, CTSZ, KDR, RDH10, SHH, NCOA3, CLIC4, WNT1, CTNNBIP1, HOXA11, SETD2, SALL1, FOXC2, DRD2, FOXA2, SEMA3E, FGF7, DLG1,
FRS2, FAT4, TBX3, HNF1B, BMP4, FZD5, PGF, FGF2, EPHA2, RSPO3, SPINT1, DICER1, EGF, WT1, MED1, WNT5A, SOCS3, HOXB13, NFATC3, CRIPTO, NFATC4, CTNND2, EDNRA, HOXD13, IHH,
SMAD4, GNA13, FGF10, CD44, DLL4, NKX3-1, WNT4, EDN1, PSPN, GDNF, NOTCH1, EYA1, WNT9B, HOXD11, NRP1, PML, GLI3, TGM2, TBX20, SRC, ESR1, BCL2, MYC, CTNNB1, NPNT,
VEGFA, PTCH1, DDR1, RASIP1, BMP2, ENG, AREG, SFRP2, GRB2, GDF2, TGFB1, COL13A1, DLX2, CSF1, PXN, PAX8, BTRC, FGFR2, PGR, LHX1, IL10, FGF8, ETV4, PKD1, FOXF1,
MSX2, SEMA5A, SOX9, GBX2, EPHA7, MKS1, FOXA1, GZF1, PITX2, NKX2-1, LRP6, B4GALT1, IGF1, ILK, LAMA5, FLT1, GLI2, TIMELESS, NOTCH4
